Gene list: PMC5895844-41514 2018 23 MOESM4 ESM.xlsx-identification Of SASP factors-SIPS Vs Q Up And Not SASP Factors
Species: Homo sapiens
Database: Enrichr library Rummagene signatures
Study: PMC5895844
Set type: gene sets mined from supplementary tables of open-access papers
Resource: https://rummagene.com/

Labelled up (1918):
A1BG, A2M, ABAT, ABCA3, ABCA7, ABCD1, ABHD12, ABHD16B, ABHD17A, ABHD17B, ABHD2, ABHD5, ABL2, ABLIM1, ABLIM3, ABRACL, ACAA1, ACER2, ACKR4, ACO1, ACOT7, ACP5, ACSL1, ACSL4, ACSL5,
ACSS2, ACTB, ACTR3, ACTR3B, ACTRT3, ACVR1C, ACYP2, ADA, ADAM15, ADAM23, ADAM9, ADAMTS14, ADAMTS4, ADAMTS5, ADAMTSL1, ADAP1, ADAT3, ADCY4, ADD2, ADGRG1, ADGRG3, ADI1, ADK, ADORA1, ADRA1D,
ADRA2C, ADRM1, AGFG2, AGPAT1, AGPAT2, AHCYL2, AHNAK2, AHR, AK1, AK3, AK5, AKAP8L, AKAP9, AKR1B1, AKR1C1, AKR1C2, AKR1C3, AKR1C4, ALAD, ALAS1, ALDH4A1, ALOX5AP, ALS2CL, AMD1, AMIGO1,
AMPD2, AMPD3, ANGPTL4, ANKIB1, ANKRD1, ANKRD12, ANKRD29, ANKRD33B, ANKRD65, ANKRD9, ANKS1A, ANO10, ANO4, ANPEP, ANXA4, ANXA6, AOX1, AP1B1, AP1M1, AP1S1, AP1S2, AP1S3, AP2A1, AP2S1, AP3B1,
AP3D1, AP3M2, AP5Z1, APBA1, APBB1, APBB1IP, APC, APEH, APLP1, APLP2, APMAP, APOBEC3B, APOBEC3D, APOBEC3F, APOBEC3G, APOBEC3H, APOL1, APOL2, AQP1, ARF4, ARFGAP1, ARFGAP3, ARHGAP15, ARHGAP18, ARHGAP22,
ARHGAP24, ARHGAP29, ARHGDIB, ARHGDIG, ARHGEF28, ARHGEF37, ARID5A, ARL15, ARL2BP, ARL4C, ARL6IP5, ARL8B, ARMCX1, ARMCX2, ARMCX3, ARMCX4, ARMH4, ARPC1B, ARPC2, ARPC4, ARSB, ARSJ, ASAH1, ASCC2, ASCC3,
ASL, ASPH, ASPHD1, ASPNAT, ASS1, ATG4A, ATG4B, ATL1, ATOH8, ATOSA, ATOX1, ATP13A1, ATP13A3, ATP1A3, ATP1B3, ATP2A3, ATP2B4, ATP5F1B, ATP5IF1, ATP5MC3, ATP6AP1, ATP6V0B, ATP6V0C, ATP6V0D1, ATP6V0E1,
ATP6V1A, ATP6V1E1, ATP6V1G1, ATP6V1H, ATP8B1, ATP9A, ATRX, ATXN10, B3GALNT1, B3GAT3, B3GNT2, B3GNT8, B4GALNT1, B4GALNT4, BAALC, BAG2, BAG3, BAIAP2L2, BASP1, BAX, BCAP29, BCAP31, BCHE, BCL2L1, BCL7A,
BCR, BDH1, BDH2, BDNF, BEAN1, BEX1, BEX2, BEX3, BHMT2, BICD2, BID, BLCAP, BMP2, BMPER, BMPR1B, BMPR2, BOP1, BPNT2, BRK1, BST1, BST2, BTBD9, BTD, BTG2, BTN2A1,
BTN2A2, BTN2A3P, BZW2, C1GALT1C1, C1QTNF1, C1QTNF5, C2CD2, CA12, CAB39L, CABLES1, CACNA1A, CACNA1G, CACNG7, CALM1, CALM3, CALU, CAMK2D, CAMK2N1, CAPG, CAPN1, CAPNS1, CAPZA2, CARD10, CARD19, CASTOR2,
CASTOR3P, CAT, CATSPERT, CAV1, CAV2, CBFB, CBR1, CBX6, CCBE1, CCDC107, CCDC112, CCDC124, CCDC136, CCDC69, CCDC9B, CCL24, CCM2, CCND1, CCND2, CCND3, CCNG1, CCNQ, CCNYL1, CCNYL2, CCNYL3,
CCR7, CCT7, CD14, CD24, CD2AP, CD320, CD36, CD38, CD46, CD59, CD63, CD68, CD79A, CD81, CD82, CD99L2, CDA, CDC14B, CDC14C, CDC42EP2, CDC50A, CDCP1, CDH10, CDH19, CDH24,
CDH6, CDIP1, CDIPT, CDK6, CDKN1A, CDR2L, CDS2, CEACAM1, CEACAM21, CEACAM5, CEACAM6, CEACAM7, CEBPA, CEBPE, CELF2, CELSR3, CEMIP, CEND1, CEP170B, CERK, CERT1, CES4A, CETN2, CFLAR, CGA,
CGREF1, CHCHD10, CHCHD7, CHI3L1, CHMP4B, CHMP4BP1, CHN2, CHPF2, CHST12, CHST2, CHST7, CHSY3, CKB, CLCNKA, CLCNKB, CLDN11, CLEC11A, CLEC3B, CLIC1, CLIP2, CLMP, CLN5, CLPTM1, CLPTM1L, CLTA,
CLTB, CLU, CMBL, CMTM6, CNGA3, CNIH3, CNPPD1, CNTN3, COG6, COL18A1, COLEC12, COLGALT1, COMMD7, COMP, COMT, COPB2, COPE, COPS8, COPS9, CORO1A, CORO1B, CORO1C, CORO2A, CORO2B, COX5B,
COX6B1, COX7A1, COX7A2, COX7A2P2, CPEB2, CPED1, CPNE1, CPNE3, CPOX, CPPED1, CPXM1, CPZ, CREB5, CRELD1, CRELD2, CRIM1, CRYAB, CRYL1, CSF2RB, CSMD2, CST6, CSTB, CTNNAL1, CTNNB1, CTSH,
CTSL, CTSS, CTSV, CTSZ, CTXN1, CXCL14, CXCL5, CXCL6, CYB561, CYB5R1, CYB5R3, CYBA, CYBB, CYBRD1, CYCS, CYFIP2, CYLD, CYP1B1, CYP2S1, CYP51A1, CYSTM1, DAB2, DAG1, DAGLB, DAPK1,
DAPK3, DBN1, DBNDD1, DCBLD2, DCLK1, DCTN1, DCTN3, DDA1, DDIT4L, DDR1, DDRGK1, DDX1, DDX41, DECR2, DEDD2, DENND3, DGAT1, DGCR2, DGCR6, DGCR6L, DHCR24, DHCR7, DHRS13, DHRS2, DHRS7,
DIRAS1, DIXDC1, DKC1, DLX3, DMPK, DMWD, DNAAF9, DNAJB4, DNAJC25, DNAJC25-GNG10, DNAJC5, DNASE1L3, DNER, DOCK2, DOCK3, DOCK4, DOCK8, DOK3, DOK5, DPH3, DPH3P1, DPP4, DRAP1, DSP, DST,
DSTN, DUSP14, DUSP3, DUSP4, DUSP5, DUSP6, DYNC1I1, DYNC1I2, DYNLL2, DYNLRB1, DYNLT3, DYSF, EBF3, ECE1, ECI2, EDEM1, EDEM3, EDN1, EDNRA, EDNRB, EEF1A2, EFNA5, EFR3B, EGFL7, EHD1,
EHD3, EIF1AX, EIF1AY, EIF2AK3, EIF3G, EIF4E, EIF5B, EIF6, EIPR1, ELFN1, ELL2, ELOVL6, EMC3, EMCN, EMILIN1, EN1, ENDOD1, ENG, ENPP4, ENTPD6, EPB41L1, EPB41L3, EPB41L4B, EPDR1, EPGN,
EPHA5, EPHB1, EPHX1, ERBIN, ERCC2, ERG, ERGIC1, ERLEC1, ERMP1, ESF1, ETFB, ETS2, ETV1, EVI5L, EXD2, EXOC6B, EXOSC4, EXPH5, EXT1, EXTL3, F10, F3, FABP3, FAM107B, FAM131B,
FAM131C, FAM171A2, FAM171B, FAM174A, FAM177A1, FAM180A, FAM20C, FAM219A, FAM3C, FAM43A, FAM47E, FAM47E-STBD1, FAM50A, FAM78A, FAM8A1, FAR2, FARS2, FASN, FAT3, FBXL12, FBXL16, FBXL2, FBXO10, FBXO33, FBXO41,
FBXW5, FCHSD1, FCRLA, FCRLB, FDFT1, FDX2, FEM1C, FEZ2, FGD4, FGF1, FGF5, FGFR1, FHL1, FHOD1, FHOD3, FITM2, FJX1, FKBP1A, FKBP1B, FKBP1C, FKBP2, FKBP8, FLNC, FLOT2, FMN1,
FMNL2, FNDC3A, FNDC4, FOCAD, FOLR2, FOLR3, FOSL1, FOXL2, FOXO3, FRMD3, FRMD6, FRMD8, FRMD8P1, FRY, FSCN1, FSD1, FTH1, FTL, FUCA1, FUCA2, FURIN, FXYD5, FYCO1, FZD5, G6PD,
GABBR2, GAD1, GAK, GAL, GALNT1, GALNT11, GALNT15, GALNT18, GALNT2, GALNT5, GALNT6, GALNT7, GAMT, GAPDH, GAS6, GBE1, GDF11, GDF5, GDPD3, GET3, GFPT1, GFUS, GGH, GGT5, GHR,
GINM1, GIPC1, GIPC2, GLCCI1, GLIPR1, GLRB, GLRX, GLS, GLUL, GM2A, GMFB, GMIP, GNA11, GNAI2, GNAQ, GNAS, GNAZ, GNB2, GNG10, GNG11, GNG12, GNG2, GNG7, GOLGA4, GOLIM4,
GORASP2, GPAT4, GPC1, GPD1L, GPR155, GPR4, GPR68, GPX1, GPX3, GRAMD1B, GRAMD1C, GRAMD4, GRB14, GREM1, GSKIP, GSN, GSTM2, GSTM3, GSTT1, GTF2A1L, GUK1, GYS1, H1-2, H2AC4, H2AC8,
H2AJ, H2BC11, H2BC13, H2BC5, HADHA, HADHB, HAS2, HAUS4, HBEGF, HCLS1, HDAC11, HDGFL2, HECA, HECW1, HECW2, HELZ2, HERC4, HFE, HHIPL1, HIBADH, HIBCH, HIGD1A, HIGD2A, HIGD2B, HIPK2,
HK2, HM13, HMG20B, HMGA1, HMGA2, HMGCR, HMGCS1, HMOX1, HOMER3, HOXB5, HOXB6, HOXB8, HOXC10, HPCAL1, HPD, HS1BP3, HSD11B1, HSD17B12, HSD17B14, HSD17B4, HSDL2, HSP90AA1, HSP90AA4P, HSP90AB1, HSP90AB3P,
HSPA1A, HSPA1B, HSPA4, HSPB1, HSPB6, HSPB7, HSPB8, HSPH1, HTATIP2, HTR1F, HTR2A, HTT, HYAL2, HYAL3, IDH3G, IDO1, IFFO1, IFI27, IFI27L1, IFI27L2, IFI30, IFITM10, IFNAR1, IFT54, IGF2BP3,
IGIP, IKBIP, IKBKB, IKZF2, IL13RA2, IL17D, IL17RA, IL17RE, IL33, IL7R, INA, INF2, INO80B, INPP4B, INPP5A, INSIG1, IQCE, IQSEC1, IRAG1, IRS1, ISG15, ISM1, ISOC2, ITGA2, ITGA3,
ITGA7, ITGB2, ITGB3, ITGB7, ITM2B, ITPR1, ITPRID2, ITSN1, IVL, JADE2, JAK1, JCHAIN, JOSD2, JPT1, JUP, KALRN, KAT2B, KATNAL1, KCNAB2, KCNC3, KCNC4, KCND2, KCNIP3, KCNJ12, KCNJ15,
KCNJ18, KCNJ8, KCNK6, KCNN4, KCNQ3, KCNS3, KCTD10, KCTD12, KCTD4, KCTD9, KDELR1, KDELR2, KDELR3, KIAA0930, KIAA1217, KIAA1549, KIF13A, KIF17, KIF1B, KIF1C, KIF3B, KIF3C, KIFC2, KIT, KLF6,
KLHDC8B, KLHL13, KLHL2, KLHL21, KLHL9, KNDC1, KRR1, KRT19, KRT33A, KRTAP1-1, KRTAP1-3, KRTAP1-4, KRTAP1-5, KRTAP2-1, KRTAP2-2, KRTAP2-3, KRTAP2-4, KRTAP4-11, KRTAP4-12, KRTAP4-3, KRTAP4-5, KRTAP4-6, KRTAP4-7, L1CAM, LACTB,
LAIR1, LAIR2, LAMA3, LAMC2, LAMTOR4, LAP3, LAPTM4A, LAPTM4B, LAPTM5, LARGE1, LAT2, LAYN, LCE3A, LCE3B, LCE3C, LCE3D, LCE3E, LDHD, LDLR, LDOC1, LENG8, LGALS1, LGALS12, LGALS9, LGALS9B,
LGALS9C, LGI2, LHFPL2, LHFPL6, LIMK1, LIMK2, LIN7B, LIPG, LMF2, LMOD1, LNPEP, LOXL4, LPCAT1, LPIN1, LPIN3, LRFN3, LRG1, LRIG1, LRP10, LRP3, LRP4, LRP8, LRPAP1, LRRC3, LRRC32,
LRRC8A, LRRFIP2, LRRN4CL, LSM4, LSS, LST1, LY6E, LY6K, LYL1, LYN, LYNX1, LYNX1-SLURP2, LYPD3, LYPD6B, LYPLA2, LYVE1, LZTR1, LZTS3, MAB21L1, MACIR, MAFB, MAFF, MAGI1, MAGT1, MALL,
MAN1A1, MANF, MAP1B, MAP1LC3A, MAP1LC3B, MAP1LC3B2, MAP1S, MAP2K3, MAP3K11, MAP3K7CL, MAP4, MAP4K4, MAP7D2, MAPK13, MAPK3, MAPKAPK3, MAPRE2, MAPRE3, MARCHF2, MARK4, MAST4, MATN2, MAVS, MBOAT7, MCOLN1,
MDGA1, MDH1, ME1, MEDAG, MEF2C, MEGF9, MFRP, MFSD12, MFSD6, MGARP, MGAT4B, MGST1, MGST3, MICA, MICAL3, MICB, MICOS10, MICOS10-NBL1, MIEF2, MIGA1, MIGA2, MIMS2, MLEC, MMD, MMP15,
MMP25, MMP9, MMRN2, MNDA, MOB1B, MOB3A, MOGS, MOSPD3, MOXD1, MPDU1, MPP1, MPP2, MPV17L2, MPZ, MRAP2, MREG, MROH1, MRPL33, MRPL36, MRPL4, MRPL41, MRPS12, MRPS28, MRPS5, MRPS6,
MSI2, MSN, MSR1, MTPN, MTRFR, MTUS2, MUC13, MVD, MX1, MX2, MYADM, MYB, MYCBP, MYD88, MYDGF, MYH2, MYO10, MYO1E, MYO1F, MYO1G, MYO5A, MYO6, MYORG, NAA10, NAA20,
NAAA, NABP1, NACAD, NACC1, NAGK, NAMPT, NANS, NAP1L2, NAPA, NBEAL1, NBL1, NCALD, NCDN, NCEH1, NCF1, NCF1B, NCF1C, NCKAP1, NCLN, NCS1, NDFIP1, NDNF, NDRG3, NDRG4, NDUFA1,
NDUFA11, NDUFA13, NDUFA2, NDUFA7, NDUFAF8, NDUFB2, NDUFB7, NDUFS7, NDUFV3, NECAB3, NEFL, NEFM, NEK10, NET1, NETO2, NEU1, NEXN, NFASC, NFIL3, NIBAN2, NIPAL2, NKX3-1, NOG, NOL6, NOSIP,
NOTCH3, NPAS1, NPDC1, NPR3, NPTX1, NPTX2, NPTXR, NQO1, NR3C2, NR4A3, NRBP2, NRK, NRN1, NRROS, NRSN1, NSDHL, NSMF, NT5E, NTN4, NTNG1, NTNG2, NTRK2, NUCB1, NUDCD3, NUDT19,
NUDT9, NUP210, NXF3, NXPH3, NYNRIN, OAF, OAT, OAZ1, OGDH, OGFRL1, OLFM1, OLFM2, ORAI2, OSBP2, OSBPL1A, OSR1, OSR2, OST4, OSTF1, OSTM1, OXT, P3H2, PALLD, PALM2AKAP2, PALS1,
PAM, PANK3, PANX2, PAPPA, PAPSS1, PCBP3, PCBP4, PCDH10, PCDHA1, PCDHA10, PCDHA11, PCDHA13, PCDHA2, PCDHA3, PCDHA4, PCDHA5, PCDHA6, PCDHA7, PCDHA8, PCDHA9, PCDHAC1, PCDHAC2, PCMT1, PCOLCE2, PCSK1,
PCYOX1, PCYT2, PDCD1LG2, PDCD4, PDCD5, PDE1A, PDE3A, PDE4B, PDE7B, PDIA5, PDK4, PDLIM5, PDP1, PDZRN3, PEBP1, PEDS1, PEDS1-UBE2V1, PEG10, PENK, PEPD, PERP, PEX26, PF4, PF4V1, PFKL,
PFKM, PGAP6, PGD, PGPEP1, PGRMC1, PHACTR1, PHACTR2, PHACTR3, PHLDA1, PHLDA2, PHLDB3, PI4K2B, PIANP, PICALM, PID1, PIK3AP1, PIK3C2A, PIK3IP1, PIK3R1, PIK3R2, PIK3R3, PIN1, PIP5K1C, PITPNC1, PITPNM3,
PJA2, PKIA, PKIG, PKM, PLA2G15, PLA2G4A, PLA2G4C, PLA2R1, PLAG1, PLCB1, PLCB4, PLCD1, PLCG2, PLD5, PLEK, PLEKHA4, PLEKHA6, PLEKHB2, PLEKHG4, PLEKHG5, PLEKHN1, PLIN2, PLIN3, PLOD2, PLPP1,
PLPP2, PLPPR2, PLXNA3, PLXNA4, PLXNB1, PLXNB3, PMEPA1, PMPCA, PNPLA6, PODXL, PODXL2, POFUT2, POLE4, POLR2L, POLR3G, PON2, POPDC1, POPDC3, POU2F2, PPARA, PPIP5K2, PPM1K, PPP1R12C, PPP1R18, PPP1R7,
PPP2CB, PPP2R1A, PPP2R1B, PPP2R2C, PPP3CA, PPP3CC, PPP6R1, PRADC1, PRAG1, PRB1, PRB2, PRB3, PRB4, PRDX1, PRDX2, PREX1, PRH1, PRH2, PRICKLE2, PRIM2, PRKACA, PRKAR1B, PRKAR2B, PRKCD, PRKG2,
PRMT1, PRNP, PROCR, PRPS2, PRRC1, PRSS1, PRSS12, PRSS2, PRSS3, PRSS3P2, PRSS57, PRTN3, PRUNE2, PRXL2C, PSCA, PSD4, PSEN2, PSG1, PSG3, PSG4, PSG6, PSG7, PSG8, PSG9, PSMA7,
PSMB9, PSMD14, PSMD2, PSME2, PTAR1, PTCHD4, PTGDR, PTGER2, PTK2, PTP4A1, PTPN1, PTPN12, PTPN22, PTPRCAP, PTTG1IP, PUS7L, PYCR3, PYGL, PYHIN1, QPCTL, QPRT, RAB10, RAB11A, RAB11B, RAB11FIP5,
RAB13, RAB1A, RAB1B, RAB1C, RAB22A, RAB3A, RAB3B, RAB3D, RAB5IF, RAB6B, RAB9A, RABAC1, RABGAP1L, RAC2, RAC3, RAD23B, RAI14, RALA, RALB, RALGPS2, RANBP2, RANBP6, RANGAP1, RARS1, RASA1,
RASA2, RASD1, RASD2, RASGRP2, RASL10B, RASSF1, RASSF2, RASSF3, RBM12, RBM24, RBMS1, RBPJ, RBPMS, RCN2, RECK, REEP2, REEP3, REEP5, REEP6, RELB, RETSAT, RFTN1, RGCC, RGMB, RGS12,
RGS14, RGS16, RGS19, RGS20, RGS3, RGS4, RGS7, RHCG, RHOQ, RIGI, RIMS1, RIN2, RINL, RIPK3, RIPOR2, RMDN3, RNASE2, RNASE3, RND3, RNF11, RNF112, RNF145, RNF152, RNF182, RNGTT,
ROCK2, RP2, RPS19BP1, RPS6KA1, RRAD, RRAGA, RRAS, RRAS2, RRBP1, RRM2B, RSPO3, RSU1, RTCB, RTF2, RTL8A, RTL8B, RTL8C, RTN2, RTN4, S100A3, S100A4, S100A9, S1PR4, SACM1L, SACS,
SAMD4A, SAMD4B, SAMHD1, SAR1A, SAR1B, SARAF, SASH3, SAT1, SBDS, SCAMP1, SCAMP4, SCAND1, SCARB2, SCARF2, SCD, SCFD2, SCG2, SCG5, SCIN, SCOC, SCRN1, SCUBE3, SDCBP, SDCBP2, SDF2L1,
SEC13, SEC61B, SEC61G, SEC62, SECISBP2L, SECTM1, SELENOI, SELENOK, SELENOM, SELENOT, SELPLG, SEMA3A, SEMA3F, SEMA4F, SEMA6C, SEMA7A, SEPTIN10, SEPTIN9, SERHL, SERHL2, SERINC1, SERINC2, SERINC3, SERPINE2, SERPINI1,
SERTAD2, SFRP1, SFXN5, SGCA, SGCB, SGIP1, SGTB, SH2D5, SH3BGRL, SH3BGRL3, SH3RF1, SHANK1, SHANK3, SHC3, SHE, SHISA5, SIGLEC15, SIGMAR1, SIL1, SIN3B, SIPA1L1, SIRPA, SIRT6, SIX5, SKAP2,
SKP1, SLA, SLC10A3, SLC16A2, SLC16A8, SLC17A5, SLC17A9, SLC1A1, SLC1A2, SLC20A2, SLC22A4, SLC25A1, SLC25A20, SLC25A23, SLC25A38, SLC25A39, SLC27A4, SLC29A1, SLC29A2, SLC2A10, SLC2A13, SLC2A5, SLC2A6, SLC2A8, SLC31A2,
SLC35E3, SLC35E4, SLC35F2, SLC35F3, SLC35F5, SLC36A1, SLC38A12, SLC39A10, SLC39A6, SLC41A3, SLC44A1, SLC44A3, SLC4A3, SLC4A4, SLC4A7, SLC5A3, SLC66A3, SLC6A17, SLC6A6, SLC6A8, SLC75A1, SLC7A8, SLC8A1, SLC9A6, SLC9A7,
SLC9B1, SLC9B2, SLMAP, SMIM29, SMIM3, SMPD1, SMTN, SMURF2, SNAPC3, SNCG, SND1, SNN, SNPH, SNRNP25, SNRPA1, SNRPN, SNU13, SNURF, SNX18, SNX3, SNX8, SOCS4, SOD1, SOD2, SORBS1,
SORT1, SP9, SPACDR, SPATA18, SPATC1L, SPCS3, SPEG, SPHK1, SPINT1, SPINT2, SPN, SPOCD1, SPON1, SPON2, SPP1, SPR, SPRED3, SPRN, SPRY2, SPRY4, SPRYD3, SPTBN1, SPTBN4, SQLE, SQSTM1,
SRC, SREBF2, SRGN, SRPK1, SRPK3, SRXN1, SSBP3, SSR3, SSTR1, ST13, ST13P4, ST13P5, ST3GAL4, ST6GALNAC6, STARD13, STARD5, STARD7, STAT1, STAT6, STBD1, STC1, STC2, STEAP1, STEAP1B, STEAP2,
STEAP3, STK10, STK17B, STK25, STK26, STK39, STMN2, STMN3, STON1, STON1-GTF2A1L, STRBP, STX1B, STX3, STXBP1, STXBP2, SUGCT, SUMO3, SUPT5H, SURF4, SUSD1, SUSD2, SYAP1, SYCE1, SYK, SYNGR1,
SYNGR2, SYNJ1, SYNPO, SYT11, SYT5, TAF13, TAF7, TAFA5, TANC1, TANGO2, TAOK1, TBC1D4, TBC1D8B, TBC1D9B, TBCB, TBL2, TBXAS1, TCAF1, TCAIM, TCEAL3, TCEAL5, TCEAL8, TCEAL9, TCF7, TEKTIP1,
TESK1, TFPI, TFPI2, TGFA, TGFBR2, TGIF2, TGM2, TGOLN2, THEMIS2, THY1, TICAM2, TIGAR, TIMM17A, TINAGL1, TIPARP, TJP2, TKT, TLE1, TLE5, TLK1, TLL2, TM2D2, TM4SF1, TM7SF3, TMBIM1,
TMED7, TMED7-TICAM2, TMED9, TMEM106A, TMEM123, TMEM127, TMEM131, TMEM135, TMEM14A, TMEM150C, TMEM151A, TMEM158, TMEM165, TMEM171, TMEM178A, TMEM185A, TMEM198, TMEM208, TMEM214, TMEM229B, TMEM245, TMEM255B, TMEM258, TMEM263, TMEM35A,
TMEM38A, TMEM38B, TMEM47, TMEM50B, TMEM51, TMEM59, TMEM63B, TMEM86B, TMEM87B, TMEM8B, TMEM98, TMOD2, TMTC1, TMTC3, TNFAIP3, TNFRSF10A, TNFRSF10B, TNFRSF10C, TNFRSF10D, TNFRSF11A, TNFRSF19, TNFRSF25, TNIP1, TNPO1, TNRC6B,
TNXA, TNXB, TOM1L2, TOMM34, TOMM40L, TOR1B, TP53INP2, TPD52, TPD52L2, TPGS2, TPM3, TPM4, TPRG1L, TPST2, TRAK1, TRAK2, TRAM1, TRAPPC5, TRAPPC6A, TRIM2, TRIM29, TRIM58, TRIP6, TRMT1, TRPV2,
TSEN34, TSHZ3, TSKU, TSLIG3A, TSPAN10, TSPAN11, TSPAN13, TSPAN17, TSPAN5, TSPAN9, TSPO, TST, TTLL3, TTPAL, TUB, TUBA1A, TUBA1B, TUBA1C, TUBB, TUBB2A, TUBB2B, TUBB3, TUBB4B, TUSC3, TVP23B,
TVP23C, TVP23C-CDRT4, TWSG1, TXN, TXNDC15, TXNDC9, TXNRD1, TYRO3, TYSND1, UAP1L1, UBA1, UBASH3B, UBE2A, UBE2B, UBE2H, UBE2W, UBE3C, UBL5, UBR3, UBXN8, UCHL1, UFM1, UHMK1, ULBP1, ULBP2,
ULBP3, UNC13B, UNC45A, UQCC1, UQCR11, USP53, USP9X, UST, UXS1, VAMP1, VAMP3, VAMP5, VASP, VAT1L, VBP1, VCP, VCPIP1, VDAC1, VEGFC, VGF, VGLL3, VOPP1, VPS41, VSTM2L, VWCE,
WAS, WASL, WBP1, WDR44, WFS1, WIPI2, WIZ, WLS, WNT5B, WWC1, WWP1, WWTR1, XYLB, YIF1B, YIPF3, YKT6, YPEL5, YWHAQ, YWHAZ, ZBTB4, ZBTB47, ZC3H7B, ZDHHC1, ZDHHC12, ZDHHC13,
ZDHHC14, ZDHHC16, ZDHHC21, ZDHHC23, ZDHHC8, ZEB2, ZFTA, ZGLP1, ZMPSTE24, ZNF121, ZNF217, ZNF274, ZNF536, ZNF622, ZNF880, ZNFX1, ZSCAN18, ZYX
